microRNA set: RP11-181B11.2
Species: Homo sapiens
Database: miEAA, NPInter mature

microRNAs (1):
hsa-miR-4782-5p
